Organism: Mus musculus
Source: Enrichr library MGI Mammalian Phenotype Level 4 2024
Set type: genes associated with a phenotype
Resource: http://www.informatics.jax.org/

Genes (35):
Abl1, Ackr3, Cap2, Cmya5, Cyp51, Epha3, Erbb2, Fbn1, Fgf16, Fgf9, Fkbp1a, Gata4, Gys1, Hdac7, Hey2, Htr2b, Ighmbp2, Kidins220, Lemd2, Lmna, Ly6e, Mrtfa, Myh6, Myoz2, Nrp1,
Ntf3, Osr1, Pdgfrb, Pdlim7, Pierce1, Tbx5, Th, Trex1, Vcan, Zfpm2

Gene list: Dilated Heart Atrium MP:0003140
